Gene set: letm1
Organism: Homo sapiens
Source: Harmonizome dataset GeneRIF Biological Term Annotations
Set type: biological term
Association: gene-biological term associations from literature-supported statements describing functions of genes
Measurement: association by literature curation
leucine zipper-EF-hand containing transmembrane protein 1. This gene encodes a protein that is localized to the inner mitochondrial membrane. The protein functions to maintain the mitochondrial tubular shapes and is required for normal mitochondrial morphology and cellular viability. Mutations in this gene cause Wolf-Hirschhorn syndrome, a complex malformation syndrome caused by the deletion of parts of the distal short arm of chromosome 4. Related pseudogenes have been identified on chromosomes 8, 15 and 19. [provided by RefSeq, Oct 2009] (NCBI Entrez Gene Database, 3954)

Genes (8):
BCS1L, FGFR3, LETM1, NSD2, SLC8B1, TACC3, UCP2, UCP3
